TG(20:2n6/14:1(9Z)/o-18:0)
Homo sapiens, Harmonizome dataset HMDB Metabolites of Enzymes

Link: http://www.hmdb.ca/metabolites/HMDB53367
Set type: metabolite
Association: protein-metabolite associations by manual literature curation
Measurement: association by literature curation

Genes (34):
- PNPLA3 (patatin like domain 3, 1-acylglycerol-3-phosphate O-acyltransferase)
- MGLL (monoglyceride lipase)
- LIPA (lipase A, lysosomal acid type)
- PLB1 (phospholipase B1)
- CPT1A (carnitine palmitoyltransferase 1A)
- CETP (cholesteryl ester transfer protein)
- APOE (apolipoprotein E)
- MOGAT1 (monoacylglycerol O-acyltransferase 1)
- CPT1B (carnitine palmitoyltransferase 1B)
- APOA1 (apolipoprotein A1)
- DGAT1 (diacylglycerol O-acyltransferase 1)
- PNPLA4 (patatin like domain 4, phospholipase and triacylglycerol lipase)
- CD36 (CD36 molecule (CD36 blood group))
- P4HB (prolyl 4-hydroxylase subunit beta)
- CES1 (carboxylesterase 1)
- LIPC (lipase C, hepatic type)
- LIPF (lipase F, gastric type)
- DGAT2 (diacylglycerol O-acyltransferase 2)
- PNLIPRP1 (pancreatic lipase related protein 1)
- MOGAT3 (monoacylglycerol O-acyltransferase 3)
- APOA5 (apolipoprotein A5)
- APOC3 (apolipoprotein C3)
- APOB (apolipoprotein B)
- PNLIP (pancreatic lipase)
- APOA4 (apolipoprotein A4)
- LIPE (lipase E, hormone sensitive type)
- CEL (carboxyl ester lipase)
- PNLIPRP2 (pancreatic lipase related protein 2 (gene/pseudogene))
- MOGAT2 (monoacylglycerol O-acyltransferase 2)
- CPT2 (carnitine palmitoyltransferase 2)
- LIPG (lipase G, endothelial type)
- SLC27A1 (solute carrier family 27 member 1)
- MTTP (microsomal triglyceride transfer protein)
- LPL (lipoprotein lipase)
